Doxylamine H1-Antihistamine Action
Rattus norvegicus, PathWhiz, Enrichment Map gene sets

Identifier: PW059730
Note: members projected from human orthologs

Genes (7):
Nfkb1, Hrh1, Gnb1, Itpr1, Plcb1, Prkcb, Gnaq
